juvenile polyposis syndrome
Xenopus laevis, Alliance of Genome Resources disease annotations

A gastrointestinal system disease that is characterized by predisposition to hamartomatous benign polyps in the gastrointestinal tract, specifically in the stomach, small intestine, colon, and rectum.

Identifier: DOID:0050787
Synonyms: BMPR1A-related juvenile polyposis; familial polyposis of entire gastrointestinal tract; GENERALIZED JUVENILE POLYPOSIS/JUVENILE POLYPOSIS COLI; JIP; JPS; juvenile intestinal polyposis
Parent terms: is a autosomal dominant disease; is a Cronkhite-Canada syndrome; is a Hereditary Neoplastic Syndromes
Child terms with annotated genes: juvenile polyposis-hereditary hemorrhagic telangiectasia syndrome (4)
Evidence codes: IEA electronic annotation

Associated genes (6):
- smad10.S (SMAD family member 10 S homeolog): implicated via orthology, IEA based on SMAD4 (Hsa)
- smad4.S (SMAD family member 4 S homeolog): implicated via orthology, IEA based on SMAD4 (Hsa)
- smad10.L (SMAD family member 10 L homeolog): implicated via orthology, IEA based on SMAD4 (Hsa)
- smad4.L (SMAD family member 4 L homeolog): implicated via orthology, IEA based on SMAD4 (Hsa)
- bmpr1a.S (bone morphogenetic protein receptor type 1A S homeolog): implicated via orthology, IEA based on BMPR1A (Hsa)
- bmpr1a.L (bone morphogenetic protein receptor type 1A L homeolog): implicated via orthology, IEA based on BMPR1A (Hsa)
